Organism: Xenopus tropicalis
Source: Alliance of Genome Resources disease annotations
Evidence codes: IEA electronic annotation

Associated genes (1):
- ift27 (intraflagellar transport 27): implicated via orthology, IEA based on IFT27 (Hsa)

Disease: Bardet-Biedl syndrome 19
A Bardet-Biedl syndrome that has material basis in homozygous mutation in the IFT27 gene on chromosome 22q12.
Identifier: DOID:0110141
Synonyms: BBS19; IFT27-RELATED CONDITION; IFT27-RELATED DISORDERS
Parent terms: is a Bardet-Biedl syndrome
